Cell type: Fibroblast, Lung, Lung Cancer
Species: Mus musculus
Database: CellMarker 2.0
Cell Ontology: CL:0000057
Papers: Picturing of the Lung Tumor Cellular Composition by Multispectral Flow Cytometry. Frontiers in immunology 2022 (PMID 35145525)
Tissue: Lung
Condition: Lung Cancer

Marker genes (1):
- CD140: experiment (PMID 35145525)
